Organism: Gallus gallus
Source: Gene Ontology annotations
Aspect: molecular function
Evidence codes: IBA biological aspect of ancestor; IEA electronic annotation; ISS sequence or structural similarity

Genes annotated directly (1):
- AGTR1: enables, ISS; IBA; IEA

GO term: angiotensin type I receptor activity
An angiotensin receptor activity that acts via Gq-mediated activation of phospholipase C followed by phosphoinositide hydrolysis and Ca2+ signaling, and may act via additional signaling mechanisms.
Identifier: GO:0001596
Synonyms: PLC-activating angiotensin receptor activity
Parent terms: is a angiotensin receptor activity
